# decreased microtubule depolymerization at cell side

Organism: Schizosaccharomyces pombe
Source: PomBase single-locus phenotype annotations

A cell phenotype observed in the vegetative growth phase of the life cycle in which the removal of tubulin dimers from a microtubule occurs to a lower extent than normal in the lateral part of the cell.

Genes whose perturbation gives this phenotype (1):
- pka1 (cAMP-dependent protein kinase catalytic subunit Pka1): pka1delta (deletion, microscopy) PMID:26443240

Identifier: FYPO:0007706
Synonyms: decreased microtubule depolymerisation at cell side; decreased microtubule depolymerization at cell side during vegetative growth; decreased microtubule depolymerization at lateral part of cell; reduced microtubule depolymerization at cell side
Parent terms: is a abnormal microtubule depolymerization during vegetative growth
